GO term: deoxyribonuclease II activity
Species: Canis lupus familiaris
Database: Gene Ontology annotations
Description: Catalysis of the endonucleolytic cleavage of DNA to nucleoside 3'-phosphates and 3'-phosphooligonucleotide end-products.
Identifier: GO:0004531
Parent terms: is a DNA endonuclease activity, producing 3'-phosphomonoesters
Aspect: molecular function
Evidence codes: IBA biological aspect of ancestor; IEA electronic annotation

Genes annotated directly (2):
- DNASE2B (deoxyribonuclease 2 beta): enables, IEA; IBA
- DNASE2 (deoxyribonuclease 2, lysosomal): enables, IEA; IBA
